# respiratory metabolism: decreased (ethanol)

Organism: Saccharomyces cerevisiae S288C
Source: Saccharomyces Genome Database phenotype annotations

Genes whose perturbation gives this phenotype (3):
- SNF1 (AMP-activated serine/threonine-protein kinase catalytic subunit SNF1): null, classical genetics PMID:25123508
- CAT8 (DNA-binding transcription factor CAT8): null, classical genetics PMID:25123508
- SAT4 (serine/threonine protein kinase SAT4): overexpression, classical genetics PMID:25117470

Parent terms: is a respiratory metabolism: decreased
